KLF4 (KLF transcription factor 4)
Homo sapiens, ChEA3, ARCHS4 co-expression library

Content: the 300 genes whose expression follows the factor's most closely across public RNA-seq samples

Co-expressed genes (300):
FOSB FOSL2 CSRNP1 JUN ZFP36 KLF6 MCL1 RHOB PER1 LYZ NFKBIZ MYADM MS4A6A JUND CD1D NR4A1 ETS2 ATF3 MYO15B CEBPD TAMALIN CD163 NXPE4 KLF5 LGALS4
AHR FAM3D CDX1 HBEGF EMP1 STAP1 SOCS3 LSM3P5 GPA33 SGK1 JUNB FOS OTUD1 IFFO2 GSN TRIB1 HLA-DRB4 NOD2 RELT HLA-DRB1 HSD11B2 KLF2 NXPE1 PPP1R15B TNFSF13
FCGR2C MS4A7 PPP1R15A FGD2 FXYD3 IER5 ZBTB7B PHGR1 TREM1 THBD CEBPB ATP8B1 CDC42EP5 KRT20 POF1B MTMR11 PLBD1 CDH17 FUT3 TMEM54 ST6GALNAC1 CPA3 ITPRIP MAFB ST14
KCNQ1 TTC7A SDCBP2 NR4A2 CD302 FCGRT MISP JDP2 IGHA2 PLCB2 MPEG1 EPS8L3 MAP3K8 LGALS8 IER2 KLF9 ANXA1 DUSP1 METRNL PKP3 HLA-DPA1 EHBP1L1 IRAK3 RAB20 B3GNT3
ZG16 TRIM29 MYH14 STAT6 MLXIP CLEC7A RAPGEFL1 CTSS CHP2 LGALS9 AHNAK PLA2G4F FCGBP C1QA FUT4 CLDN23 BHLHE40 PTPRE KCTD12 PTPRB HLA-DMB TSPAN8 HLA-DQB1 SACK1E RREB1
MEF2D PNRC1 NFIL3 BICDL2 GRN ALS2CL CLDN3 MYO1D NBL1 TJP3 DNM2 ARHGAP27 PIGR CAST IHH TEP1 SAT1 EMILIN2 RNF19B DUSP6 CLCA4 C1QB ITPKC BCL3 AIF1
ELF4 RAB11FIP1 ATP2C2 PLSCR1 ENGASE GADD45B CYFIP1 SH3TC1 SLC25A25 SRGN ELF3 STX11 HLA-DPB1 SLC26A3 MS4A4A SLC11A1 ZFAND5 TRPM4 CD83 LYPD3 FCER1G SCNN1B TOP3BP1 CLCA1 LYPD8
FGL2 NFKBIA SH3BP2 HSPA7 APOLD1 PRR15 CD300LB ERN2 CD93 PRR15L JUP MVP CPT1A LTBP4 HLA-DRA MS4A12 SYK IL13RA1 EVPL LY86 ZBTB7C NHERF4 CLDN7 VDR CD55
PELI1 NXF1 FCN1 TLR4 GGT6 CA7 RNF144B SLC9A3 MUC13 IRS2 C1QC CYBB SNX33 CWH43 VIPR1 HK3 CD4 MIDN ELMO3 SLCO2B1 NLRP3 CD86 SIK1 PARVG PRKCD
NR4A3 VSIG2 AKAP13 GAA CYBRD1 ZNF750 PML LATS2 PPP1R12C SERTAD2 TPCN1 CD74 PKP1 MINK1 CAPN5 PLXDC2 RBM47 TYMP TMEM238L THEMIS2 MYLIP PLXNB2 OVOL1 CLEC3B CDSN
SLC44A4 CDC42BPG RXRA GUCY2C ITGAM LGALS3 SBSN NEDD9 FHIP1B CERS3 CFP MST1R ALOX5 ADAP2 SNRPN B3GNT5 CXCL16 PERP SERPINA12 LDHB DSC3 MGAT1 TLR2 JOSD1 ARAP1
PLAUR TMPRSS2 SCPEP1 GJB3 ESRRA DSC2 FBRS RNASE6 MAN2C1 SLC7A7 PAICS CSTA HLA-DMA CEACAM7 MAN2B1 TRIM31 GAK TRIM8 YWHAE SFXN1 DMKN DENND3 DPPA2P1 CIITA KDM2A
